Organism: Homo sapiens
Source: KEA3, Cheng.PPI library
Content: binding partners compiled by Cheng and colleagues

Interacting proteins (133):
- ACTG1 (actin gamma 1)
- ALPL (alkaline phosphatase, biomineralization associated)
- ARRB2 (arrestin beta 2)
- ATP5F1A (ATP synthase F1 subunit alpha)
- BAG2 (BAG cochaperone 2)
- BIRC2 (baculoviral IAP repeat containing 2)
- BIRC3 (baculoviral IAP repeat containing 3)
- BYSL (bystin like)
- C1QBP (complement C1q binding protein)
- CAD (carbamoyl-phosphate synthetase 2, aspartate transcarbamylase, and dihydroorotase)
- CALM1 (calmodulin 1)
- CASP10 (caspase 10)
- CASP3 (caspase 3)
- CASP8 (caspase 8)
- CDC37 (cell division cycle 37, HSP90 cochaperone)
- CFLAR (CASP8 and FADD like apoptosis regulator)
- CHUK (component of inhibitor of nuclear factor kappa B kinase complex)
- DDX21 (DExD-box helicase 21)
- DDX3X (DEAD-box helicase 3 X-linked)
- DDX5 (DEAD-box helicase 5)
- DHX9 (DExH-box helicase 9)
- DNAJA1 (DnaJ heat shock protein family (Hsp40) member A1)
- EDAR (ectodysplasin A receptor)
- EEF1A1 (eukaryotic translation elongation factor 1 alpha 1)
- EGFR (epidermal growth factor receptor)
- ELP1 (elongator acetyltransferase complex subunit 1)
- EPRS1 (glutamyl-prolyl-tRNA synthetase 1)
- EXOSC10 (exosome component 10)
- FAU (FAU ubiquitin like and ribosomal protein S30 fusion)
- FBL (fibrillarin rRNA 2'-O-methyltransferase)
- GAPDH (glyceraldehyde-3-phosphate dehydrogenase)
- GLUD1 (glutamate dehydrogenase 1)
- GRB10 (growth factor receptor bound protein 10)
- GRB14 (growth factor receptor bound protein 14)
- GRB7 (growth factor receptor bound protein 7)
- GRWD1 (glutamate rich WD repeat containing 1)
- H1-4 (H1.4 linker histone, cluster member)
- HNRNPA1 (heterogeneous nuclear ribonucleoprotein A1)
- HNRNPM (heterogeneous nuclear ribonucleoprotein M)
- HNRNPU (heterogeneous nuclear ribonucleoprotein U)
- HSP90AA1 (heat shock protein 90 alpha family class A member 1)
- HSP90AB1 (heat shock protein 90 alpha family class B member 1)
- HSPA1L (heat shock protein family A (Hsp70) member 1 like)
- HSPA5 (heat shock protein family A (Hsp70) member 5)
- HSPA6 (heat shock protein family A (Hsp70) member 6)
- HSPA8 (heat shock protein family A (Hsp70) member 8)
- HSPA9 (heat shock protein family A (Hsp70) member 9)
- IARS1 (isoleucyl-tRNA synthetase 1)
- IKBKB (inhibitor of nuclear factor kappa B kinase subunit beta)
- IKBKG (inhibitor of nuclear factor kappa B kinase regulatory subunit gamma)
- ILF2 (interleukin enhancer binding factor 2)
- KRT17 (keratin 17)
- MAP2K4 (mitogen-activated protein kinase kinase 4)
- MAP3K7 (mitogen-activated protein kinase kinase kinase 7)
- MAP3K8 (mitogen-activated protein kinase kinase kinase 8)
- MAPK3 (mitogen-activated protein kinase 3)
- MYBBP1A (MYB binding protein 1a)
- NFKB2 (nuclear factor kappa B subunit 2)
- NFKBIA (NFKB inhibitor alpha)
- NPM1 (nucleophosmin 1)
- NUCLEOLIN (nucleolin multifunctional protein)
- PABPC1 (poly(A) binding protein cytoplasmic 1)
- PEBP1 (phosphatidylethanolamine binding protein 1)
- PELI3 (pellino E3 ubiquitin protein ligase family member 3)
- RAP1B (RAP1B, member of RAS oncogene family)
- RARS1 (arginyl-tRNA synthetase 1)
- RIPK1 (receptor interacting serine/threonine kinase 1)
- RPL10 (ribosomal protein L10)
- RPL10A (ribosomal protein L10a)
- RPL10L (ribosomal protein L10 like)
- RPL11 (ribosomal protein L11)
- RPL13 (ribosomal protein L13)
- RPL14 (ribosomal protein L14)
- RPL18 (ribosomal protein L18)
- RPL22 (ribosomal protein L22)
- RPL23 (ribosomal protein L23)
- RPL24 (ribosomal protein L24)
- RPL27 (ribosomal protein L27)
- RPL27A (ribosomal protein L27a)
- RPL3 (ribosomal protein L3)
- RPL30 (ribosomal protein L30)
- RPL32 (ribosomal protein L32)
- RPL35 (ribosomal protein L35)
- RPL4 (ribosomal protein L4)
- RPL5 (ribosomal protein L5)
- RPL6 (ribosomal protein L6)
- RPL7 (ribosomal protein L7)
- RPL7A (ribosomal protein L7a)
- RPL8 (ribosomal protein L8)
- RPL9 (ribosomal protein L9)
- RPLP0P6 (ribosomal protein lateral stalk subunit P0 pseudogene 6)
- RPLP2 (ribosomal protein lateral stalk subunit P2)
- RPS10 (ribosomal protein S10)
- RPS11 (ribosomal protein S11)
- RPS12 (ribosomal protein S12)
- RPS13 (ribosomal protein S13)
- RPS15A (ribosomal protein S15a)
- RPS16 (ribosomal protein S16)
- RPS17 (ribosomal protein S17)
- RPS18 (ribosomal protein S18)
- RPS20 (ribosomal protein S20)
- RPS23 (ribosomal protein S23)
- RPS24 (ribosomal protein S24)
- RPS3 (ribosomal protein S3)
- RPS3A (ribosomal protein S3A)
- RPS4X (ribosomal protein S4 X-linked)
- RPS5 (ribosomal protein S5)
- RPS6 (ribosomal protein S6)
- RPS8 (ribosomal protein S8)
- RPS9 (ribosomal protein S9)
- RRP12 (ribosomal RNA processing 12 homolog)
- RSL1D1 (ribosomal L1 domain containing 1)
- RUVBL1 (RuvB like AAA ATPase 1)
- RUVBL2 (RuvB like AAA ATPase 2)
- SCN9A (sodium voltage-gated channel alpha subunit 9)
- SFPQ (splicing factor proline and glutamine rich)
- SSB (small RNA binding exonuclease protection factor La)
- STAU1 (staufen double-stranded RNA binding protein 1)
- STUB1 (STIP1 homology and U-box containing protein 1)
- TANK (TRAF family member associated NFKB activator)
- TIMM50 (translocase of inner mitochondrial membrane 50)
- TRAF1 (TNF receptor associated factor 1)
- TRAF2 (TNF receptor associated factor 2)
- TRAF3 (TNF receptor associated factor 3)
- TRAF5 (TNF receptor associated factor 5)
- TRAF6 (TNF receptor associated factor 6)
- TSR1 (TSR1 ribosome maturation factor)
- TUBA3C (tubulin alpha 3c)
- TUBB (tubulin beta class I)
- TUBB2B (tubulin beta 2B class IIb)
- TUBB4A (tubulin beta 4A class IVa)
- YBX1 (Y-box binding protein 1)
- ZFP91 (ZFP91 zinc finger protein, atypical E3 ubiquitin ligase)

Kinase: MAP3K14 (mitogen-activated protein kinase kinase kinase 14)
